Gnrh1 (gonadotropin releasing hormone 1)
Mus musculus, TFLink, small-scale evidence

Targets (1):
- Lhb (luteinizing hormone beta): inferred by curator [TRRUST]; PMID 29087512, 17244763
